Disease: Bardet-Biedl syndrome 21
Species: Rattus norvegicus
Database: Alliance of Genome Resources disease annotations
Description: A Bardet-Biedl syndrome that is characterized by obesity, postaxial polydactyly, retinal degeneration, and mild cognitive impairment and that has material basis in homozygous mutation in the C8ORF37 gene on chromosome 8q22.
Identifier: DOID:0081010
Synonyms: BBS21
Parent terms: is a Bardet-Biedl syndrome
Evidence codes: IEA electronic annotation

Associated genes (1):
- Cfap418 (cilia and flagella associated protein 418): implicated via orthology, IEA based on CFAP418 (Hsa)
